Organism: Mus musculus
Source: Gene Ontology annotations
Aspect: biological process
Evidence codes: ISO sequence orthology

Genes annotated directly (1):
- Agt (angiotensinogen): involved in, ISO

GO term: positive regulation of L-lysine import across plasma membrane
Any process that activates or increases the frequency, rate or extent of L-lysine import into cell.
Identifier: GO:1905010
Synonyms: positive regulation of L-lysine import into cell; up regulation of L-lysine import into cell; up-regulation of L-lysine import into cell; upregulation of L-lysine import into cell
Parent terms: is a positive regulation of organic acid transport; is a positive regulation of transmembrane transport; is a positive regulation of amino acid transport; is a regulation of L-lysine import across plasma membrane
Regulates: positively regulates L-lysine import across plasma membrane
